Organism: Canis lupus familiaris
Source: Gene Ontology annotations
Aspect: biological process
Evidence codes: IBA biological aspect of ancestor; IEA electronic annotation

Genes annotated directly (1):
- TNP2 (transition protein 2): involved in, IBA; IEA

GO term: penetration of zona pellucida
The infiltration by sperm of the zona pellucida to reach the oocyte. The process involves digestive enzymes from a modified lysosome called the acrosome, situated at the head of the sperm.
Identifier: GO:0007341
Parent terms: is a multi-multicellular organism process; is a multicellular organismal reproductive process; part of single fertilization
